Kinase: RIOK3 (RIO kinase 3)
Species: Homo sapiens
Database: KEA3, ARCHS4.coexp library
Content: genes co-expressed with the kinase across public RNA-seq samples

Co-expressed genes (300):
ABLIM3, ABO, ACRBP, ADIPOR1, AGBL5, AKIRIN2, ALAS2, ALOX12, ANK1, ANKRD55, ANKRD9, ANO6, AQP10, ARHGAP18, ARHGAP6, ATM, BANK1, BBOF1, BCL2L1, BEND2, BMP6, BNIP3L, BPGM, BPIFB3, CA1,
CA2, CABP5, CAVIN2, CCDC175, CCDC92, CCND3, CD226, CDC14B, CDKN2D, CETP, CFAP161, CFLAR, CLEC12A, CLEC1B, CLMN, CMPK1, CMTM5, CNST, CPNE5, CR1, CR1L, CTDSPL, CTSA, CXCR2P1, CYB5R4,
DAPP1, DCAF12, DDX11L1, DDX11L10, DDX11L2, DDX11L9, DMTN, DOCK8, DOK2, DPYD, E2F6P4, EFHC2, EGF, EIF2AK1, ELF1, ELOVL7, EMC3, ENDOD1, ENKUR, EPB41, EPB42, ESAM, F13A1, FAM81B, FAXDC2,
FBXO7, FECH, FERMT3, FLI1, FOXO3, FRMD3, FYB1, GASK1A, GATA1, GCOM1, GFI1B, GGTA1P, GLYATL1P1, GMPR, GNA13, GNG11, GP1BA, GP1BB, GP5, GP6, GP9, GPCPD1, GPR55, GRAP2, GSPT1,
GSTA6P, GUCY1B1, GVINP1, GYPC, H2AC6, H3C10, HACD4, HBB, HBD, HBQ1, HEMGN, ISCA1, ITGA2B, ITGB3, ITM2B, JAK2, KAT2B, KCTD20, KDM7A, KIF28P, KIF2A, KLF3, LAMTOR1, LEPROT, LGALS12,
LGALSL, LIMS1, LIMS3, LPIN2, LRRK2, LSMEM1, LY6G6D, LY6G6F, LYL1, LYN, LYST, MAP2K3, MAP3K5, MAP3K7CL, MARCHF2, MARCHF8, MAX, MBNL1, MBNL3, MCUR1, METTL21EP, MFAP3L, MFSD1, MFSD2B, MIMS2,
MINDY1, MIR1199, MKRN1, MLH3, MMD, MORC3, MPP1, MTPN, MXD1, MXI1, MYZAP, NAT8B, NCBP2L, NCK2, NCOA4, NFE2, NT5C3A, NT5M, OR2B6, OR2W3, OSBP2, OST4, P2RX1, PADI4, PCGF5,
PCMTD1, PDE5A, PDLIM1, PDZK1IP1, PEAR1, PF4, PF4V1, PGRMC1, PIK3CG, PIM1, PIP4P2, PLA2G12A, PLAAT1, PLEKHA8P1, POC1B, PPBP, PPBPP2, PPM1A, PRKAR2B, PRUNE1, PSTPIP2, PTCRA, PTGS1, PTP4A2P2, PTPN18,
PTPRC, PTPRJ, R3HDM4, RAB27B, RAB31, RAB32, RAB37, RAB4A, RABGAP1L, RAP1B, RASA3, RBM38, RGS10, RGS18, RGS6, RNF10, RNF11, RPL23AP7, RRM2P3, RSU1, RUFY1, SCFD2, SCGB1C1, SCGB1C2, SCLT1,
SELP, SH3BGRL, SH3BGRL2, SIAH2, SKAP2, SLA2, SLC24A3, SLC25A37, SLC40A1, SLFN14, SMCHD1, SMIM3, SMIM5, SMOX, SMPD4P1, SNAP23, SNCA, SNN, SPATA20P1, SPDYC, SPTB, SPX, SRSF8, SSH2, STK4,
STOM, STRADB, STX11, SUSD1, SVIP, TAGLN2, TAL1, TBCEL, TCP11L2, TENT5C, TET2, THEM5, TLN1, TLR5, TMBIM1, TMCC2, TMEM140, TMEM154, TMEM40, TMEM91, TNFSF4, TPST2, TRAK2, TRAPPC3L, TRBV7-5,
TREML1, TRIM10, TRIM40, TRIM58, TSPAN33, TUBA4A, TUBA8, TUBB1, UBE2H, UBXN11, USP12, USP15, VCF1, VCL, VSIG2, WDR26, WHAMMP2, WHAMMP3, WIPF1, XK, XPO7, XRN1, YOD1, YPEL5, ZNF185
